Organism: Homo sapiens
Source: Harmonizome dataset CTD Gene-Chemical Interactions
Set type: chemical
Association: gene-chemical associations by manual literature curation
Measurement: association by literature curation

Genes (23):
ACTA2, ADAM17, APP, BACE1, BAX, CAMK2A, CASP3, CDH1, CYP1A1, HMOX1, IFNG, IL10, IL2, IL4, NFE2L2, PRKAA1, PSEN1, S100A4, SMAD7, STK11, TGFB1, TGFBR1, TGFBR2

Gene list: Biological Products
Link: http://ctdbase.org/detail.go?type=chem&acc=D001688
